UmbilicalCordBloodCells_Miyagawa09_145genes
Homo sapiens, GeneSigDB

Table 3. Genes up-regulated in CD4+ T cells from cord blood samples 1 and 2 (CB 1 and CB 2  respectively)

Tissue: Umbilical Cord Blood Cells
Study organism: Human
Platform: affy_U133Plus2
Source paper: PMID 20067540, Table31

Genes (141):
- ABTB2 (ankyrin repeat and BTB domain containing 2)
- AE000660.13
- ANXA3 (annexin A3)
- ARID1B (AT-rich interaction domain 1B)
- BCL2 (BCL2 apoptosis regulator)
- BCL2A1 (BCL2 related protein A1)
- BCL2L1 (BCL2 like 1)
- BCL2L11 (BCL2 like 11)
- BCL6B (BCL6B transcription repressor)
- BIRC3 (baculoviral IAP repeat containing 3)
- BTG2 (BTG anti-proliferation factor 2)
- CAMK1 (calcium/calmodulin dependent protein kinase I)
- CAMK2D (calcium/calmodulin dependent protein kinase II delta)
- CARD6 (caspase recruitment domain family member 6)
- CCL1 (C-C motif chemokine ligand 1)
- CCR1 (C-C motif chemokine receptor 1)
- CD28 (CD28 molecule)
- CD38 (CD38 molecule)
- CD40LG (CD40 ligand)
- CD82 (CD82 molecule)
- CDK6 (cyclin dependent kinase 6)
- CDKN2A (cyclin dependent kinase inhibitor 2A)
- CDKN2B (cyclin dependent kinase inhibitor 2B)
- CEBPD (CCAAT enhancer binding protein delta)
- CRIM1 (cysteine rich transmembrane BMP regulator 1)
- CRTAM (cytotoxic and regulatory T cell molecule)
- CSF1 (colony stimulating factor 1)
- CSF2 (colony stimulating factor 2)
- CSF2RB (colony stimulating factor 2 receptor subunit beta)
- CTLA4 (cytotoxic T-lymphocyte associated protein 4)
- CXCL8 (C-X-C motif chemokine ligand 8)
- CXCR3 (C-X-C motif chemokine receptor 3)
- CXCR6 (C-X-C motif chemokine receptor 6)
- CYSLTR1 (cysteinyl leukotriene receptor 1)
- DGKA (diacylglycerol kinase alpha)
- DPYSL2 (dihydropyrimidinase like 2)
- DUSP2 (dual specificity phosphatase 2)
- DUSP4 (dual specificity phosphatase 4)
- EGR2 (early growth response 2)
- EGR3 (early growth response 3)
- ENPEP (glutamyl aminopeptidase)
- ETS2 (ETS proto-oncogene 2, transcription factor)
- FASLG (Fas ligand)
- FCER1G (Fc epsilon receptor Ig)
- FES (FES proto-oncogene, tyrosine kinase)
- FGFR1 (fibroblast growth factor receptor 1)
- FOS (Fos proto-oncogene, AP-1 transcription factor subunit)
- FOXK2 (forkhead box K2)
- FOXN3 (forkhead box N3)
- FOXO1 (forkhead box O1)
- FOXP3 (forkhead box P3)
- FYB1 (FYN binding protein 1)
- GADD45B (growth arrest and DNA damage inducible beta)
- GNG8 (G protein subunit gamma 8)
- GPR174 (G protein-coupled receptor 174)
- GPR84 (G protein-coupled receptor 84)
- GRB2 (growth factor receptor bound protein 2)
- GUCY1B1 (guanylate cyclase 1 soluble subunit beta 1)
- H2AC11 (H2A clustered histone 11)
- HBEGF (heparin binding EGF like growth factor)
- HIVEP3 (HIVEP zinc finger 3)
- HPGDS (hematopoietic prostaglandin D synthase)
- ICOS (inducible T cell costimulator)
- ID3 (inhibitor of DNA binding 3)
- IER3 (immediate early response 3)
- IFNG (interferon gamma)
- IGF2BP3 (insulin like growth factor 2 mRNA binding protein 3)
- IKBKE (inhibitor of nuclear factor kappa B kinase subunit epsilon)
- IL18RAP (interleukin 18 receptor accessory protein)
- IL1RN (interleukin 1 receptor antagonist)
- IL2RA (interleukin 2 receptor subunit alpha)
- INHBC (inhibin subunit beta C)
- INPP5A (inositol polyphosphate-5-phosphatase A)
- IRAK2 (interleukin 1 receptor associated kinase 2)
- ITCH (itchy E3 ubiquitin protein ligase)
- JAG2 (jagged canonical Notch ligand 2)
- JARID2 (jumonji and AT-rich interaction domain containing 2)
- KDM5B (lysine demethylase 5B)
- KDM6B (lysine demethylase 6B)
- KLF13 (KLF transcription factor 13)
- KSR1 (kinase suppressor of ras 1)
- LAMP3 (lysosome associated membrane protein 3)
- LAPTM4B (lysosomal protein transmembrane 4 beta)
- LEF1 (lymphoid enhancer binding factor 1)
- LGALS9 (galectin 9)
- LRP12 (LDL receptor related protein 12)
- MAP2K3 (mitogen-activated protein kinase kinase 3)
- MED27 (mediator complex subunit 27)
- MSH3 (mutS homolog 3)
- NDN (necdin, MAGE family member)
- NFKBIA (NFKB inhibitor alpha)
- NKIRAS2 (NFKB inhibitor interacting Ras like 2)
- NR4A2 (nuclear receptor subfamily 4 group A member 2)
- NR4A3 (nuclear receptor subfamily 4 group A member 3)
- NRIP1 (nuclear receptor interacting protein 1)
- P2RY14 (purinergic receptor P2Y14)
- PBX4 (PBX homeobox 4)
- PDE4D (phosphodiesterase 4D)
- PHEX (phosphate regulating endopeptidase X-linked)
- PHLDA1 (pleckstrin homology like domain family A member 1)
- PHLDA2 (pleckstrin homology like domain family A member 2)
- PIK3CG (phosphatidylinositol-4,5-bisphosphate 3-kinase catalytic subunit gamma)
- PIP5K1B (phosphatidylinositol-4-phosphate 5-kinase type 1 beta)
- PLAGL1 (PLAG1 like zinc finger 1)
- PPM1F (protein phosphatase, Mg2+/Mn2+ dependent 1F)
- PRKCA (protein kinase C alpha)
- PTGER3 (prostaglandin E receptor 3)
- PTGS2 (prostaglandin-endoperoxide synthase 2)
- QSOX1 (quiescin sulfhydryl oxidase 1)
- RANGAP1 (Ran GTPase activating protein 1)
- RAP2C (RAP2C, member of RAS oncogene family)
- RASSF8 (Ras association domain family member 8)
- RCAN1 (regulator of calcineurin 1)
- RGS18 (regulator of G protein signaling 18)
- RIT1 (Ras like without CAAX 1)
- SOD2 (superoxide dismutase 2)
- SOX4 (SRY-box transcription factor 4)
- SSBP3 (single stranded DNA binding protein 3)
- STAP1 (signal transducing adaptor family member 1)
- STK17B (serine/threonine kinase 17b)
- SUPT3H (SPT3 homolog, SAGA and STAGA complex component)
- TAF9B (TATA-box binding protein associated factor 9b)
- TANK (TRAF family member associated NFKB activator)
- TDG (thymine DNA glycosylase)
- TFAM (transcription factor A, mitochondrial)
- TK2 (thymidine kinase 2)
- TLR2 (toll like receptor 2)
- TNFAIP3 (TNF alpha induced protein 3)
- TNFSF10 (TNF superfamily member 10)
- TNS3 (tensin 3)
- TRAF1 (TNF receptor associated factor 1)
- TRAF4 (TNF receptor associated factor 4)
- TSPAN13 (tetraspanin 13)
- TSPAN4 (tetraspanin 4)
- TWIST1 (twist family bHLH transcription factor 1)
- XCL1 (X-C motif chemokine ligand 1)
- ZBED2 (zinc finger BED-type containing 2)
- ZC3H12A (zinc finger CCCH-type containing 12A)
- ZFP36L1 (ZFP36 like 1 zinc finger CCCH-type)
- ZFY (zinc finger protein Y-linked)
- ZNF542P (zinc finger protein 542, pseudogene)
